Organism: Homo sapiens
Source: Harmonizome dataset Phosphosite Textmining Biological Term Annotations
Set type: biological term
Association: protein-biological term associations by occurrence of biological term in abstracts of publications describing phosphosite on protein
Measurement: association by text-mining

Genes (536):
AAK1, ABCA1, ABCC9, ABI1, ACACA, ACADVL, ACLY, ACO1, ADAM17, ADCY6, ADRB2, AGAP2, AGTR1, AKAP12, AKT1, AMOT, AMOTL2, APEX1, APP, ARHGAP12, ARHGAP33, ARHGAP42, ARHGAP5, ARHGDIA, ARHGEF15,
ARHGEF2, ATF1, ATF2, ATF4, ATM, AXIN1, BAD, BASP1, BAX, BCAR1, BCL10, BCL2, BCL2L11, BECN1, BMF, BMP15, BRCA1, BRSK1, BRSK2, BUB1B, CACNA1B, CACNA1C, CACNB2, CACNG2, CALD1,
CAMK1, CAMK2A, CAMK2B, CAMK4, CAMKK1, CARHSP1, CASP9, CASR, CAV1, CAV2, CCND1, CCND3, CCNE1, CD1D, CDC25A, CDC25B, CDC25C, CDC7, CDH5, CDK1, CDK10, CDK16, CDK2, CDK5, CDK5R1,
CDKN1A, CDKN1B, CDKN1C, CDX2, CEACAM1, CEBPA, CEBPB, CFL1, CFTR, CHEK1, CHEK2, CHUK, CITED2, CIZ1, CKAP4, CLCN3, CLDN1, CNN3, CNP, CPEB1, CREB1, CREBBP, CRHR1, CRMP1, CRYAA,
CRYAB, CSF2RB, CSNK1D, CTBP1, CTNNB1, CTNND1, CTNND2, CTPS1, CTTN, CXCR4, DAB1, DACT1, DAPK1, DAZAP1, DCC, DCLK1, DCX, DDX5, DISC1, DIXDC1, DLG1, DLG4, DNMT1, DOCK6, DOK1,
DOK2, DOK7, DPYSL2, DYNLL1, DYNLT1, DYRK1A, DZIP1, EEF2K, EGFR, EIF2AK3, EIF2B5, EIF2S1, EIF4B, EIF4EBP1, EIF4G3, ELAVL1, ELK1, ENG, EPHA3, EPHA4, EPHA5, EPHB1, EPHB2, EPHB3, EPOR,
ERBB2, ERBB3, ESPL1, ESR1, ETS2, EYA3, EZR, FADD, FANCA, FAS, FECH, FER, FGFR1, FLCN, FLI1, FLT4, FMR1, FOS, FOXG1, FOXM1, FOXO1, FOXO3, FOXO4, FOXO6, FXYD1,
FYN, FZD3, G3BP1, G6PD, GABRA1, GABRB1, GABRB3, GABRG2, GAP43, GATA1, GATA4, GFAP, GJA1, GJA8, GJC1, GLI1, GLI3, GLRB, GNA11, GNAQ, GNAZ, GRB14, GRIA1, GRIA2, GRIA4,
GRIK2, GRIN1, GRIN2B, GRK2, GRM7, GSK3A, GSK3B, H2AX, H2BC15, H3-3B, H3C1, HAND1, HCK, HDAC5, HES6, HIF1A, HMGA2, HOXB6, HSPB1, HTR2A, ICAM1, IFI16, IFNGR1, IGF1R, IGF2BP1,
IGF2BP3, IGFBP1, IKBKB, IKBKG, ILK, INSR, IRAK1, IRF3, IRS1, IRX2, ITGA4, ITGB3, JAK2, JUN, KAT5, KCNA2, KCNA3, KCNB1, KCND2, KCNJ1, KCNJ11, KCNJ8, KCNK2, KCNMA1, KCNN1,
KDR, KIT, KLF4, KMT2A, KSR1, L1CAM, LIMK1, LIMK2, LPP, LRP1, LRP6, LRRK2, LYN, MAOA, MAP1B, MAP2K1, MAP2K2, MAP3K11, MAP3K5, MAP3K7, MAP3K8, MAPK1, MAPK14, MAPK3, MAPK8,
MAPK9, MAPT, MARCKS, MARK2, MARK3, MCM2, MCOLN1, MDM2, MDM4, MECP2, MEF2C, MEGF10, MELK, MET, METTL1, MEX3B, MITF, MKLN1, MSN, MTOR, MYC, MYL12B, MYL9, NCOA2, NCOA3,
NDE1, NDRG1, NEDD4L, NEUROG1, NEUROG2, NF2, NFAT5, NFATC2, NFATC4, NFE2L2, NFKB1, NFKBIA, NGFR, NME1, NOS1, NOS2, NOS3, NOTCH2, NOXA1, NPM1, NPR1, NPY1R, NR1H4, NR2C1, NR3C1,
NR5A1, NRL, NUSAP1, NYAP2, OLIG2, OPRD1, OPRM1, OXSR1, P2RX7, P2RY1, PAK1, PANX2, PARD6A, PARP1, PCGF6, PCNA, PDCD10, PDE10A, PDE4D, PDE6G, PDGFRB, PDPK1, PECAM1, PFKFB2, PFKFB3,
PGR, PI4KB, PIN1, PIP5K1C, PITPNA, PITPNB, PITX2, PKD1, PKD2, PKDCC, PLCG1, PLD2, PLIN1, PLK2, PLN, PLSCR1, POLR2A, POU5F1, PPARA, PPARG, PPP1R12A, PPP1R1B, PPP2CA, PRKAA1, PRKAA2,
PRKCD, PRKCE, PRKCZ, PRKD1, PRKDC, PRKN, PRKRA, PRMT3, PTEN, PTGIR, PTH1R, PTK2, PTK2B, PTK6, PTPN1, PTPN11, PTPN12, PTPN2, PTPN6, PTPRA, PXN, RAB11FIP5, RAB24, RAB3IP, RAD9A,
RAF1, RANBP3, RAP1GAP, RAPGEF1, RARA, RASGRF1, RASGRP2, RB1, RCAN1, RELA, RET, RICTOR, ROR2, RPH3A, RPS6, RPS6KA1, RPS6KA3, RPS6KA5, RPS6KA6, RPS6KB1, RTN4, RUNX1, RYR2, SCN5A, SCNN1A,
SDC4, SGK1, SGO1, SH3KBP1, SH3PXD2A, SHC1, SIAH2, SIK1, SIK2, SIPA1L1, SIRT2, SKAP2, SLC12A2, SLC6A3, SLC8A1, SLITRK1, SMAD1, SMAD2, SMAD3, SMAD5, SMC1A, SNAI1, SNAP25, SNCA, SOX2,
SOX9, SPHK1, SRC, SRF, SRSF1, SSBP3, SSTR2, SSTR3, STAT1, STAT2, STAT3, STAT5A, STAT5B, STAT6, STK11, STK24, STK38, STK39, STMN1, STMN2, STXBP1, SYN1, SYN2, SYN3, TAB1,
TAB2, TAB3, TAL1, TARDBP, TBC1D1, TBC1D4, TBXA2R, TDP2, TEK, TERT, TFAP2A, TGM2, TH, THOP1, TIE1, TIRAP, TJP1, TLR4, TLR8, TNNI3, TP53, TPH2, TRIM28, TRIO, TRPC3,
TRPC5, TRPC6, TRPM8, TRPV1, TRPV5, TSC1, TSC2, TUBB, TUBB2B, TUBB3, TUBB4A, TUBB4B, TWIST1, TXN, UBXN1, UHRF1, UNC5C, USP4, USP8, VANGL2, VASP, VAV3, VAX2, VCL, VIM,
WASF1, WEE1, WEE2, WNK1, XRCC6, YAP1, YBX1, YWHAQ, YWHAZ, ZFHX3, ZNF622

Gene set: embryonic
